# ZNF33B

Organism: Homo sapiens
Source: miEAA, NPInter mature

microRNAs (9):
- hsa-miR-581
- hsa-miR-32-3p
- hsa-miR-3136-5p
- hsa-miR-142-3p
- hsa-miR-96-3p
- hsa-miR-3149
- hsa-miR-216a-3p
- hsa-miR-297
- hsa-miR-380-3p
